Organism: Dictyostelium discoideum
Source: Gene Ontology annotations
Aspect: molecular function
Evidence codes: IBA biological aspect of ancestor; IDA direct assay; IEA electronic annotation

Genes annotated directly (2):
- DDB_G0267954 (hypothetical protein): enables, IBA; IEA
- dmtA: enables, IDA PMID:11163223; IEA; IBA

Genes annotated directly: enables, IEA (4):
- DDB_G0279593 (D111/G-patch domain-containing protein)
- omt1
- omt5
- omt6

Genes annotated directly: enables, IEA; IBA (7):
- omt7
- omt9
- omt4
- omt10
- omt11
- omt12
- omt2

Further genes annotated to more specific terms (8):
icmA-2 DDB_G0288271 DDB_G0277479 fsjC icmA-1 coq3 pcmA fsjB

GO term: O-methyltransferase activity
Catalysis of the transfer of a methyl group to the oxygen atom of an acceptor molecule.
Identifier: GO:0008171
Parent terms: is a methyltransferase activity
Child terms with annotated genes: methyltransferase cap1 activity (1); carboxyl-O-methyltransferase activity (4); caffeoyl-CoA O-methyltransferase activity (3); 3-demethylubiquinol 3-O-methyltransferase activity (1); RNA 2'-O-methyltransferase activity (3); 3-demethylubiquinone 3-O-methyltransferase activity (1)
